Gene set: gbp2
Organism: Homo sapiens
Source: Harmonizome dataset GeneRIF Biological Term Annotations
Set type: biological term
Association: gene-biological term associations from literature-supported statements describing functions of genes
Measurement: association by literature curation
guanylate binding protein 2, interferon-inducible. This gene belongs to the guanine-binding protein (GBP) family, which includes interferon-induced proteins that can bind to guanine nucleotides (GMP, GDP and GTP). The encoded protein is a GTPase which hydrolyzes GTP, predominantly to GDP. The protein may play a role as a marker of squamous cell carcinomas. [provided by RefSeq, Jul 2013] (NCBI Entrez Gene Database, 2634)

Genes (2):
- GBP2 (guanylate binding protein 2)
- TP53 (tumor protein p53)
